# microvillus organization

Organism: Sus scrofa
Source: Gene Ontology annotations
Aspect: biological process
Evidence codes: IBA biological aspect of ancestor

A process that is carried out at the cellular level which results in the assembly, arrangement of constituent parts, or disassembly of a microvillus, a thin cylindrical membrane-covered projection on the surface of a cell.

Genes annotated directly (2):
- PROM1 (prominin 1): involved in, IBA
- PROM2 (prominin 2): involved in, IBA

Further genes annotated to more specific terms (1):
EZR

Identifier: GO:0032528
Synonyms: microvillus organisation
Parent terms: is a plasma membrane bounded cell projection organization
Child terms with annotated genes: microvillus assembly (1)
